# Liver Progenitor cell:Fetal Liver

Organism: Homo sapiens
Source: Enrichr library CellMarker Augmented 2021
Set type: marker genes of a cell type
Resource: http://biocc.hrbmu.edu.cn/CellMarker/

Genes (99):
ADAMTS15, ADCY6, ADGRL2, AMOTL2, ANTXR1, ARHGEF17, ASAP3, BCAM, BCAR1, BOC, CASKIN2, CD276, CHST3, CNOT12, COL12A1, COL16A1, COL1A1, COL3A1, COL4A2, COL4A5, COL5A2, COL6A1, CPE, CRABP2, CTNND1,
DAB2IP, DAG1, DDR1, DLG5, DOCK1, DOCK6, EDNRA, EFNB3, EFS, EGFR, ENAH, EPB41L1, ERBB2, FAT1, FBLN1, FERMT2, FKBP10, FKBP9, FZD7, GJA1, GLI3, GNG12, GPC1, GPC4, GTF2IRD1,
ID4, IGFBP5, KIAA1217, LAMA5, LAMB2, LRIG3, LRP4, MAGI1, MEIS3, MFAP2, MPDZ, MXRA5, MYO1B, NCKAP1, NES, NEURL1B, NFATC4, NOTCH3, NYNRIN, OBSL1, PALLD, PCDHGC3, PDZRN3, PHLDB1, PLXNB1,
PTGFRN, PTPN21, PTPRF, PTPRU, PXDN, RBFOX2, RHBDF1, RND3, SCARA3, SEMA3F, SH3BP4, SH3PXD2B, SHROOM3, SYT7, TBC1D16, TEAD1, TEAD2, TEAD3, TJP1, TMEM47, UNC5B, VWA1, YAP1, ZNF423
